# PMC10194374-mmc4.xlsx-Sheet1-mRNAs With Up-m6A And Down-expression

Organism: Homo sapiens
Source: Enrichr library Rummagene signatures
Set type: gene sets mined from supplementary tables of open-access papers
Resource: https://rummagene.com/

Labelled up (749):
SPECC1L SLC47A1 SLC9A9 PCSK5 TMEM156 POFUT2 IKBKE RIMKLB GATAD1 ITGB2 FABP5 ALPK2 RCAN2 EEF2K POMGNT2 TSPAN14 HIC2 BPGM ACOT11 KCTD15 LDAH SCARB2 NLK MOCS2 NREP
SLC16A10 SLC2A12 EXOSC3 SESN1 SULF2 N4BP2L1 TMEM174 RBM47 TPST2 CTSL FAM222A CCDC149 PCDH7 ZC3H12B HSD17B12 SFRP4 HCLS1 LAMB3 ETV5 TCEANC EPB41L3 MGME1 DDHD2 FABP5P3 MYO19
PLXND1 SLC38A6 POLA1 CDKN2C SLC41A3 PKNOX2 SS18 SIMC1 RGL1 LNPEP FKBP10 ENTPD6 ENKD1 PACRGL TSHZ3 TGFB3 ZDHHC12 MAN1C1 COLGALT2 MLH3 COQ8A CHD6 DLGAP4 GPSM1 TYRO3
FAM181B CDC42SE2 IMMP1L PROM1 PPP1R3G PPP1R26 CDKN2B CRYBG3 ALG11 ACTG1 HK1 HYCC1 ASAH1 KCNK13 TDP1 GXYLT2 L2HGDH HACD2 USP28 PEAK1 MPP4 MICOS10-NBL1 CYP2R1 ZFYVE19 ANKRD44
ITGB5 OAZ2 LRRC1 FAM217B RBMS2 CHTF18 MFAP3L MPDZ NEXMIF MAPK14 PGAP4 LRRC28 VCAM1 GBX2 PLXNB1 SFXN5 GPC4 GPC1 RGS7BP FMN1 IRX5 CNTNAP2 PLAAT1 NEO1 SH3RF2
GPR176 AVL9 CEP250 JCAD OVOL2 AOAH PARVG TMTC4 NUDT2 NSDHL DHCR7 ZNF395 NPTXR AGO1 TREM2 CCDC85C CH25H ARHGAP25 CHST2 FAM161A TEF MMEL1 CDON PTGR2 SHC4
MSANTD3 CAAP1 EIF4EBP2 LYRM2 P2RY2 LYSMD3 GPRC5C CCR2 ABCA2 RETSAT CTBS ALDH9A1 DGCR6 CCDC102A GTPBP10 STARD13 PRRG3 SLC2A5 TTC12 LIMD2 CCL26 CALHM2 ZNF706 SFRP2 FAM151B
CDR2L NEIL3 MILR1 GAS1 CDADC1 SPICE1 METTL27 RHOBTB2 SHISA6 ERO1A NFIA PAG1 CSF1R SLC9D1 RAB3IP TIPE3 MTERF2 MTERF4 CEP290 TAAR1 PRNP TMEM74 EPHB1 LHFPL6 G0S2
PI4K2B PYGO1 DENND2C MINPP1 CR1 WIPF1 E2F7 SLITRK2 TADA2A SERTAD4 PCMTD2 SEPSECS JPT1 PTPRU TMEM129 MGAT4C CTSO SH3BP1 SQLE MRPL58 NRK ABCA5 IL22RA2 ETS1 MAN1B1
ANKRD6 TIMMDC1 IPO9 POLE DEXI FADS2 STK35 TRMT10B RAB9B MYORG SGCE IL1R1 GALNT11 ARNT2 SLC25A15 HMGCR DYNLL2 HSD17B11 IMP3 BRD3 GOLGB1 ALG10 FASN KIAA1958 LRRC75A
TMEM170B PTCHD1 CTDSP1 FARP2 FBXO45 FZD9 STMP1 SGSM1 B3GALT1 SOX13 ASB1 SH3BGRL2 LSM11 ADRA1B COL4A5 FDFT1 CCND3 MCU LRRC27 GADL1 HMX3 BCAS3 KCNK12 NARF PRKCB
PTPN21 SLC1A6 DAB2IP ACSS1 HLCS HECW1 HHAT ONECUT1 MPRIP TM6SF1 CCDC171 HOMER2 CKAP4 STRADB SMOC1 RARRES1 COLEC12 EPB41L1 FADS1 MTCL1 PODXL2 PTPN14 MYO1F KDM5B ORAI1
SERGEF SH3KBP1 TPD52 CR1L GPR65 SLC41A2 PITX2 HEBP1 ABI2 APMAP PHYH MGAT3 ONECUT2 PNPLA3 CTDSPL TXNDC12 BLVRA SRSF4 STXBP4 BMP8A SEPTIN8 MCM3 TYMS EGLN3 MTHFS
FAM89A ERN2 NMRAL1 CIDEA ROR1 BEND4 CHFR ANTKMT COL4A1 CSF3R CBX6 SC5D TMEM268 FGFR2 TMEM64 C1QL2 SAMD12 ACAD8 XYLT1 TAGAP MVB12B ACP3 ARL2BP GNAZ DNAH12
ITSN1 ARFGEF3 PTER P3H1 MARCO TTBK2 CDC34 FPGT CCND2 LGR4 RCSD1 DTL NMNAT3 IDH1 CIB2 NXN PEMT KCNK10 THUMPD2 AGL SHROOM2 SLC29A3 SLC9A1 TRAPPC9 NEDD4L
MRAS ACLY PSMG4 TCEA3 SIRPA AIDA ARHGDIG PRLR SLC17A5 PRDM4 FASTKD1 SPP1 HMGCS1 METTL21A PTMS PARP16 RNF2 SIGMAR1 CTNS CCDC50 CDCA7 CETN2 SUV39H2 CLN5 SPINT1
GABPB2 GNPDA1 HUNK MCRIP2 NEDD4 INSIG1 GMNN PAM KLHL14 SGCB SLC2A13 MPP1 NHSL3 CARD19 SCOC MAPK11 IKZF1 SLC39A10 SAXO6 BMPR2 PTBP3 WNK2 IKZF3 ATXN1 RALGAPA1
TMEM169 GUCD1 PCYOX1 CBX8 TRIM2 FYB1 B4GALT3 DNAJC9 AFF2 CHRAC1 FAXC PEX7 F10 MYOM1 PLS1 SLC47A2 HSD17B10 MLF1 PGM1 PIK3C2B DOK1 ENPP4 IFT22 RAI2 PHETA2
MGAT4A SLC16A7 UHMK1 ARSB ITPRIP CHST10 MAF CLCN4 MMAB SFMBT1 TLCD4 GKAP1 TANC2 TTL KIF21B YRDC TPM2 HIP1 MYBL1 TMEM164 B3GNT9 MMP16 TRPV2 SLC37A4 FIGNL1
UBTF CDC14A LMF1 PURG SLC75A1 MSH6 NOA1 MTR MYO6 GRAMD1B CC2D2A MCEE SYNE2 PBXIP1 CPNE3 CETN1 RAP1GAP2 PIK3CD SERINC5 PGAP6 RGMA SH3GL1 TPCN1 MBD3 B3GALT6
POP1 SELPLG CTSV SVIL KPTN NPNT GBGT1 H6PD INAFM2 MEIS2 B3GALNT2 CPPED1 TIMELESS ASB14 OTULINL DOCK11 RGMB PAQR8 SLC25A43 TSTD2 ANKS1A CRACR2B IL31RA SUMF1 KBTBD11
PHKA2 BCR ITPKA UGGT2 STK38 PPP1R3D DMBT1 GNAL ADAM23 MTERF1 UQCC1 PLAGL1 UNC5B TEX30 SDHAF3 SEPTIN11 EXT2 RAB11FIP4 SHMT1 MAP3K13 CYP2U1 PIGQ MEST COMMD6 EPHB2
NHERF1 ULK2 CLIC5 CCDC112 TLE3 PLA2G15 PLCG2 GPR63 ADCY9 CRTC1 MAGI3 SYNE1 GLB1L2 UAP1L1 OLFML2A AACS OXSM DGCR6L MSMO1 LDLRAP1 SPOCK2 ZFHX3 MAN1A1 DYNLT3 UGT8
ANKS6 PPP1R9A ABRACL TMEM119 MYH10 PIK3IP1 WRNIP1 PLEKHB1 ISM1 NDST1 GSTT1 RDH14 BCL9L CDK5R1 VSIG10L BMP8B BAHCC1 PGP MPPED2 KCNB2 PNPLA7 LAMB1 CD276 FAM20C SLC27A1
MPST CCDC124 KIF24 TRAF5 MARCHF1 MIB2 MIGA2 TMEM178B SLC38A10 GPR146 TMEM229B SPRY4 NT5C2 ZFAND2B DCLRE1B GEMIN6 UBASH3B IPO13 MEX3B MFGE8 ACSL6 UST DFFB NEBL TOM1
EGLN1 KLHL7 MB21D2 SLC66A3 CD48 SDHAF4 VPS13A FAIM LGI2 FBXO7 NBL1 SOCS2 CCNE2 LY9 GPX7 TWSG1 RFXAP CDPF1 ALG10B MBOAT2 FKBP5 IFT38 ANGPTL4 RAB36 PLCB2
ARID3C MTG2 NR2F1 FLOT2 N4BP3 TMEM260 UNC93B1 ANGPTL2 CCDC167 TLCD3A COG7 CYB5D2 CHST11 PARM1 ANO6 KREMEN1 BLOC1S4 CMTM7 ABTB3 CRLF3 PNKD FBP1 IFT81 GTF2E2 MAP3K21
GCSH SCARB1 TCAIM FABP4 KIAA0513 SMPD3 TFAP2C BYSL FRRS1L LDHA CHAC1 SYNGR1 MATN2 NPC2 KCNH5 ELOVL1 SYNC CDKN2A EHHADH CYBRD1 TBC1D16 MANEA MEP1B TRIM62 TMEM132B
INSYN2A KLHL9 PUDP RWDD3 PPM1F MINDY4 GPSM2 LY86 PLD1 PITPNC1 E2F8 DAG1 EFNB1 TP53INP1 TLCD2 ZDHHC3 NKX6-2 FAM43A FUT8 TSPAN12 EPB41 PAWR ARHGEF10 MEX3A PLEKHA2
SLC25A42 CDKL5 TPBG SCARF2 MPG PLA1A PDSS2 PPP2R5C ZBTB25 NEMP2 BCL2L1 FREM2 NDUFA13 SLC35C1 PDIA5 TM2D2 VANGL2 OPN3 MAP1A F2R PTPN6 CASKIN2 IVD DNASE2B

Study: PMC10194374
